gemfibrozil
Homo sapiens, DSigDB

Evidence: PubChem bioassay activity

Targets (12):
- CYP1A2 (cytochrome P450 family 1 subfamily A member 2)
- CYP2C9 (cytochrome P450 family 2 subfamily C member 9): Potency 6.3096 uM
- AHR (aryl hydrocarbon receptor): Potency 48.9036 uM
- RORA (RAR related orphan receptor A)
- RARA (retinoic acid receptor alpha)
- NR5A1 (nuclear receptor subfamily 5 group A member 1)
- RARB (retinoic acid receptor beta)
- NR2F1 (nuclear receptor subfamily 2 group F member 1)
- RXRA (retinoid X receptor alpha)
- NR5A2 (nuclear receptor subfamily 5 group A member 2)
- RARG (retinoic acid receptor gamma)
- NR1H2 (nuclear receptor subfamily 1 group H member 2)
